Organism: Nakaseomyces glabratus CBS 138
Source: Gene Ontology annotations
Aspect: biological process
Evidence codes: IEA electronic annotation

Genes annotated directly: acts upstream of or within, IEA (5):
CAGL0I10791g, CAGL0I08987g, CAGL0J03124g, ARG8, CAGL0F06501g

GO term: L-arginine biosynthetic process
The chemical reactions and pathways resulting in the formation of arginine, 2-amino-5-(carbamimidamido)pentanoic acid.
Identifier: GO:0006526
Synonyms: arginine anabolism; arginine biosynthesis; arginine formation; arginine synthesis
Parent terms: is a arginine metabolic process; is a glutamate family amino acid biosynthetic process
